Organism: Caenorhabditis elegans
Source: WormEnrichr library Phenotypes WormBase 2018
Set type: genes associated with a phenotype

Genes (108):
21ur-11728, 21ur-14100, 21ur-2262, 21ur-4260, 21ur-4646, 21ur-5158, 21ur-7268, 21ur-8078, acc-4, acd-5, asic-1, dop-1, dop-2, egg-5, egl-1, egl-10, egl-11, egl-12, egl-13, egl-14, egl-15, egl-18, egl-21, egl-23, egl-24,
egl-27, egl-31, egl-32, egl-33, egl-46, egl-47, egl-49, egl-5, egl-50, egl-6, egl-7, egl-8, F54E4.4, flp-1, flp-13, flp-20, flr-1, gly-2, hcf-1, ins-25, ins-28, ins-4, jnk-1, lev-1, mec-10,
mod-5, nca-2, nlp-3, npr-10, npr-12, npr-9, ocr-4, osm-9, pcca-1, rab-3, sma-2, sma-3, snf-5, sng-1, srp-8, syg-2, T14B1.1, tbh-1, trpa-1, tyra-3, unc-1, unc-10, unc-101, unc-103, unc-104,
unc-108, unc-115, unc-116, unc-122, unc-16, unc-18, unc-2, unc-3, unc-30, unc-31, unc-34, unc-38, unc-4, unc-40, unc-42, unc-44, unc-55, unc-60, unc-63, unc-68, unc-69, unc-7, unc-75, unc-76, unc-77,
unc-79, unc-8, unc-80, unc-86, unc-89, unc-9, unc-98, vab-7

Gene set: forward locomotion decreased WBPhenotype:0002347
